microRNA set: regulation of neural precursor cell proliferation
Species: Homo sapiens
Database: miEAA, miRPathDB GO Biological process mature

microRNAs (23):
- hsa-miR-125a-5p
- hsa-miR-125b-5p
- hsa-miR-126-3p
- hsa-miR-128-1-5p
- hsa-miR-133b
- hsa-miR-138-5p
- hsa-miR-146a-5p
- hsa-miR-1471
- hsa-miR-155-5p
- hsa-miR-182-5p
- hsa-miR-200c-3p
- hsa-miR-21-5p
- hsa-miR-218-5p
- hsa-miR-222-3p
- hsa-miR-223-3p
- hsa-miR-27a-3p
- hsa-miR-31-5p
- hsa-miR-34c-3p
- hsa-miR-378a-3p
- hsa-miR-4761-3p
- hsa-miR-590-5p
- hsa-miR-744-5p
- hsa-miR-9-5p
